Relations of Homo sapiens CCDC50 in MSigDB transcription factor motif sets, through Pathway Commons

CCDC50 has its expression controlled by FOXO4; HNF1A; JUN; LEF1.